Set: MP:0004883 abnormal vascular wound healing
Species: Mus musculus
Database: Enrichr library MGI Mammalian Phenotype 2017
Set type: genes associated with a phenotype

Genes (57):
Abhd2 Adamts7 Ager Apex1 Apoa1 Cav1 Ccr2 Ceacam1 Comp Csrp1 Csrp2 Cx3cr1 Egr1 Eln Esr1 F2r F3 Fbln5 Gja1 Hprt1 Ifi27 Il1b Il1r1 Irf1 Irs1
Irs2 Klf5 Lep Lepr Map3k1 Mir143 Mir145a Mmp11 Mmp9 Myh11 Ncf1 Ngfr Nos1 Nos3 Pgr Ccn3 Prkcb Prmt2 Rock1 Rras Scarb1 Scpep1 Serpind1 Spp1 Smad3
Sorl1 Stmn1 Tgfb1i1 Tlr3 Tlr4 Uhmk1 Zeb1
